# venous blood vessel development

Organism: Sus scrofa
Source: Gene Ontology annotations
Aspect: biological process
Evidence codes: IEA electronic annotation

The progression of the venous blood vessel over time from its initial formation to the mature structure. Venous blood vessels carry blood back to the heart after the capillary bed.

Genes annotated directly (2):
- APLNR (apelin receptor): involved in, IEA
- FOXF1 (forkhead box F1): involved in, IEA

Further genes annotated to more specific terms (6):
- CHRD (chordin)
- ENG (endoglin)
- NOTCH1 (notch receptor 1)
- PROX1 (prospero homeobox 1)
- SEMA3C (semaphorin 3C)
- TBX20 (T-box transcription factor 20)

Identifier: GO:0060841
Parent terms: is a blood vessel development
Child terms with annotated genes: pulmonary myocardium development (1); venous blood vessel morphogenesis (5)
